endosome lumen (GO:0031904)
Homo sapiens, miEAA, GO Annotations indirect mature

microRNAs (185):
hsa-let-7a-2-3p, hsa-let-7a-5p, hsa-let-7d-5p, hsa-let-7g-3p, hsa-miR-1-3p, hsa-miR-101-3p, hsa-miR-106a-5p, hsa-miR-106b-5p, hsa-miR-1181, hsa-miR-1229-5p, hsa-miR-1238-3p, hsa-miR-1249-3p, hsa-miR-125a-5p, hsa-miR-125b-5p, hsa-miR-1260b, hsa-miR-1276, hsa-miR-130a-3p, hsa-miR-130b-5p, hsa-miR-135a-5p, hsa-miR-144-3p, hsa-miR-148b-3p, hsa-miR-15a-5p, hsa-miR-15b-5p, hsa-miR-16-5p, hsa-miR-17-5p,
hsa-miR-181a-5p, hsa-miR-190a-3p, hsa-miR-1911-5p, hsa-miR-195-5p, hsa-miR-196a-5p, hsa-miR-197-5p, hsa-miR-204-5p, hsa-miR-205-5p, hsa-miR-20a-5p, hsa-miR-211-5p, hsa-miR-2116-3p, hsa-miR-215-3p, hsa-miR-216a-5p, hsa-miR-218-5p, hsa-miR-222-3p, hsa-miR-224-3p, hsa-miR-2277-3p, hsa-miR-23b-3p, hsa-miR-297, hsa-miR-298, hsa-miR-302b-5p, hsa-miR-302d-5p, hsa-miR-3120-3p, hsa-miR-3132, hsa-miR-3183,
hsa-miR-328-3p, hsa-miR-331-5p, hsa-miR-335-5p, hsa-miR-3606-5p, hsa-miR-3620-3p, hsa-miR-3646, hsa-miR-3650, hsa-miR-3662, hsa-miR-3672, hsa-miR-3688-3p, hsa-miR-375-3p, hsa-miR-378a-5p, hsa-miR-3908, hsa-miR-3924, hsa-miR-3925-3p, hsa-miR-3936, hsa-miR-3943, hsa-miR-412-3p, hsa-miR-423-3p, hsa-miR-424-3p, hsa-miR-424-5p, hsa-miR-4259, hsa-miR-4279, hsa-miR-4287, hsa-miR-4290,
hsa-miR-4310, hsa-miR-4311, hsa-miR-4318, hsa-miR-432-5p, hsa-miR-4484, hsa-miR-4495, hsa-miR-4496, hsa-miR-455-3p, hsa-miR-4649-5p, hsa-miR-4685-3p, hsa-miR-4693-5p, hsa-miR-4698, hsa-miR-4703-3p, hsa-miR-4709-3p, hsa-miR-4711-3p, hsa-miR-4712-5p, hsa-miR-4713-5p, hsa-miR-4715-5p, hsa-miR-4719, hsa-miR-4723-3p, hsa-miR-4753-3p, hsa-miR-4763-5p, hsa-miR-4786-5p, hsa-miR-4787-3p, hsa-miR-484,
hsa-miR-490-5p, hsa-miR-497-5p, hsa-miR-499b-5p, hsa-miR-5008-3p, hsa-miR-500a-5p, hsa-miR-500b-3p, hsa-miR-5010-3p, hsa-miR-5011-5p, hsa-miR-502-5p, hsa-miR-5093, hsa-miR-518c-5p, hsa-miR-520c-3p, hsa-miR-522-3p, hsa-miR-532-3p, hsa-miR-544a, hsa-miR-545-5p, hsa-miR-548a-3p, hsa-miR-548ad-3p, hsa-miR-548ar-3p, hsa-miR-548as-3p, hsa-miR-548az-3p, hsa-miR-548e-3p, hsa-miR-548e-5p, hsa-miR-548f-3p, hsa-miR-548p,
hsa-miR-551b-5p, hsa-miR-554, hsa-miR-5579-5p, hsa-miR-5581-3p, hsa-miR-5582-3p, hsa-miR-5584-5p, hsa-miR-5585-3p, hsa-miR-567, hsa-miR-568, hsa-miR-5680, hsa-miR-5692a, hsa-miR-5696, hsa-miR-5701, hsa-miR-579-3p, hsa-miR-583, hsa-miR-584-5p, hsa-miR-587, hsa-miR-6073, hsa-miR-624-5p, hsa-miR-636, hsa-miR-6502-3p, hsa-miR-6504-3p, hsa-miR-6509-5p, hsa-miR-664b-3p, hsa-miR-668-5p,
hsa-miR-670-3p, hsa-miR-6720-3p, hsa-miR-6726-3p, hsa-miR-6729-5p, hsa-miR-6737-3p, hsa-miR-6769b-3p, hsa-miR-6773-3p, hsa-miR-6780a-3p, hsa-miR-6784-3p, hsa-miR-6800-3p, hsa-miR-6807-5p, hsa-miR-6817-3p, hsa-miR-6832-3p, hsa-miR-6838-5p, hsa-miR-6862-3p, hsa-miR-6864-3p, hsa-miR-6869-5p, hsa-miR-6872-3p, hsa-miR-6873-3p, hsa-miR-6881-3p, hsa-miR-6890-3p, hsa-miR-6894-3p, hsa-miR-7110-3p, hsa-miR-7111-3p, hsa-miR-7151-5p,
hsa-miR-7157-3p, hsa-miR-7157-5p, hsa-miR-759, hsa-miR-760, hsa-miR-770-5p, hsa-miR-8485, hsa-miR-885-5p, hsa-miR-892a, hsa-miR-922, hsa-miR-944
